Gene set: regulation of neuron differentiation (GO:0045664)
Species: Drosophila melanogaster
Database: FlyEnrichr library GO Biological Process GeneRIF
Set type: genes linked to the term through PubMed papers that mention both

Genes (18):
- EcR (Ecdysone receptor)
- tkv (thickveins)
- Pkn (Protein kinase N)
- comm (commissureless)
- erm (earmuff)
- Rok (Rho kinase)
- Rbfox1 (RNA-binding Fox protein 1)
- chinmo (Chronologically inappropriate morphogenesis)
- Esyt2 (Extended synaptotagmin-like protein 2)
- myo (myoglianin)
- Nlg4 (Neuroligin 4)
- dpp (decapentaplegic)
- numb (numb)
- mir-980 (mir-980 stem loop)
- wg (wingless)
- ey (eyeless)
- pon (partner of numb)
- mir-7 (mir-7 stem loop)
